Organism: Arabidopsis thaliana
Source: Gene Ontology annotations
Aspect: molecular function
Evidence codes: IBA biological aspect of ancestor; IDA direct assay; IEA electronic annotation; ISS sequence or structural similarity

Genes annotated directly (10):
- AL1 (alfin-like 1): enables, IDA PMID:19154204
- AL7 (alfin-like 7): enables, IDA PMID:19154204
- AT1G02740 (MRG family protein): enables, IDA PMID:25183522; IDA PMID:25211338; IEA
- AT4G04260 (Bromo-adjacent homology (BAH) domain-containing protein): enables, ISS; IBA
- AT4G37280 (MRG family protein): enables, IDA PMID:25211338; IEA
- EBS (PHD finger family protein / bromo-adjacent homology (BAH) domain-containing protein): enables, IDA PMID:25281686; IBA; IEA
- ING1 (RING/FYVE/PHD zinc finger superfamily protein): enables, IDA PMID:19154204; IDA PMID:41130979; IBA
- ING2 (PHD finger protein-like protein): enables, IDA PMID:19154204; IDA PMID:41130979; IBA
- PTM (PHD type transcription factor with transmembrane domain protein (PTM)): enables, IDA PMID:21934661
- SHL1 (PHD finger family protein / bromo-adjacent homology (BAH) domain-containing protein): enables, IDA PMID:25281686; IDA PMID:29930355; IBA; IEA

GO term: histone H3K4me3 reader activity
A histone reader that recognizes a histone H3 trimethylated at lysine 4.
Identifier: GO:0140002
Parent terms: is a histone H3 reader activity
